DS00797.6 (uncharacterized protein)
Drosophila melanogaster, TFLink, small- and large-scale evidence

Targets (14):
Asator, CG3008, Cf2, trio-RE, CG9205, Lpin, gw, trio, uzip, EDTP, Sox102F, zip, kermit, trio-RA
